# Transitional Cell Neoplasm

Organism: Homo sapiens
Source: Harmonizome dataset DisGeNET Gene-Disease Associations
Set type: disease
Association: gene-disease associations curated from genetic association studies
Measurement: genetic association by data aggregation from genome-wide association and other genetic association studies

Genes (7):
FGFR3, PLA2G4A, APOA1, CCND2, CCND1, ANXA1, PTGES

Link: https://www.disgenet.org/browser/0/1/0/C0334265
